Organism: Homo sapiens
Source: KEA3, KinomeScan library
Content: kinases bound by a drug in KINOMEscan assays

Kinases bound (2):
- ABL1 (ABL proto-oncogene 1, non-receptor tyrosine kinase)
- DDR1 (discoidin domain receptor tyrosine kinase 1)

Set: Nilotinib
